Organism: Saccharomyces cerevisiae S288C
Source: Alliance of Genome Resources disease annotations
Evidence codes: IEA electronic annotation

Associated genes (1):
- UBA4 (Uba4p): implicated via orthology, IEA based on MOCS3 (Hsa)

Further genes annotated to more specific terms (1):
- NRK1 (ribosylnicotinamide kinase)

Disease: molybdenum cofactor deficiency
A metal metabolism disease characterized by encephalopathy that worsens over time resulting from the absence of molybdenum cofactor which leads to accumulation of toxic levels of sulphite and neurological damage.
Identifier: DOID:0111165
Synonyms: combined deficiency of sulfite oxidase, xanthine dehydrogenase and aldehyde oxidase; COMBINED MOLYBDOFLAVOPROTEIN ENZYME DEFICIENCY; MOCOD
Parent terms: is a metal metabolism disorder
Child terms with annotated genes: molybdenum cofactor deficiency type B (1)
